# histone H2A deubiquitinase activity

Organism: Xenopus laevis
Source: Gene Ontology annotations
Aspect: molecular function
Evidence codes: ISS sequence or structural similarity

A histone deubiquitinase that cleaves ubiquitin from a histone H2A protein to which it is conjugated.

Genes annotated directly (1):
- mysm1.L (Myb like, SWIRM and MPN domains 1 L homeolog): enables, ISS

Identifier: GO:0140950
Parent terms: is a histone deubiquitinase activity
